GO term: smooth muscle dense body
Species: Gallus gallus
Database: Gene Ontology annotations
Description: Electron-dense region associated with a smooth muscle contractile fiber.
Identifier: GO:0030486
Parent terms: is a cellular anatomical structure; part of smooth muscle contractile fiber
Aspect: cellular component
Evidence codes: IDA direct assay

Genes annotated directly (1):
- ACTN1 (actinin, alpha 1): located in, IDA (part of gizzard smooth muscle) PMID:6799520; IDA (part of gizzard smooth muscle) PMID:7622615

Shown not to apply (1):
- VCL (vinculin): located in, IDA PMID:6799520
